microRNA set: Sox6
Species: Rattus norvegicus
Database: miEAA, TransmiR Transcription factors precursor

microRNAs (5):
- rno-mir-140
- rno-mir-297
- rno-mir-2985
- rno-mir-3064
- rno-mir-3075
